Gene list: fzd3
Organism: Homo sapiens
Source: Harmonizome dataset GeneRIF Biological Term Annotations
Set type: biological term
Association: gene-biological term associations from literature-supported statements describing functions of genes
Measurement: association by literature curation
frizzled class receptor 3. This gene is a member of the frizzled gene family. Members of this family encode seven-transmembrane domain proteins that are receptors for the wingless type MMTV integration site family of signaling proteins. Most frizzled receptors are coupled to the beta-catenin canonical signaling pathway. The function of this protein is unknown, although it may play a role in mammalian hair follicle development. Alternative splicing results in multiple transcript variants. This gene is a susceptibility locus for schizophrenia. [provided by RefSeq, Dec 2010] (NCBI Entrez Gene Database, 7976)

Genes (2):
- AKT1 (AKT serine/threonine kinase 1)
- FZD3 (frizzled class receptor 3)
